GTPBP6 (Homo sapiens): relations recorded in curated interaction databases

GTPBP6 interacts with AGK (BioGRID) [PMID 28712724]; AMACR (BioGRID) [PMID 33961781]; ATP5F1D (BioGRID) [PMID 33961781]; AUH (BioGRID) [PMID 32877691]; BPNT1 (BioGRID) [PMID 33961781]; BRD2 (BioGRID) [PMID 30554943]; C1QBP (BioGRID) [PMID 32877691]; CASQ2 (BioGRID) [PMID 26186194]; CD79A (IntAct/BioGRID) [PMID 28514442, 33961781]; DGCR2 (BioGRID) [PMID 33961781]; DKK3 (BioGRID) [PMID 33961781]; EMILIN1 (BioGRID) [PMID 33961781]; ESR1 (IntAct/BioGRID) [PMID 31527615]; ESR2 (BioGRID) [PMID 29509190]; EXD2 (BioGRID) [PMID 32877691]; FAXC (BioGRID) [PMID 33961781]; GATD3 (BioGRID) [PMID 32877691]; GFM1 (BioGRID) [PMID 32877691]; HINT2 (BioGRID) [PMID 32877691]; HLA-DRA (BioGRID) [PMID 33961781]; HNRNPL (BioGRID) [PMID 28611215]; IP6K2 (BioGRID) [PMID 26186194]; LURAP1 (BioGRID) [PMID 33961781]; MAGEA9 (BioGRID) [PMID 33961781]; MAGEA9B (BioGRID) [PMID 33961781].
GTPBP6 interacts with METTL17 (BioGRID) [PMID 32877691]; MRPL11 (BioGRID) [PMID 32877691]; MRPL12 (IntAct/BioGRID) [PMID 28514442, 33961781]; MRPL21 (BioGRID) [PMID 33961781]; MRPL23 (BioGRID) [PMID 33961781]; MRPL4 (BioGRID) [PMID 26186194]; MRPS12 (BioGRID) [PMID 32877691]; MRPS17 (BioGRID) [PMID 33961781]; MRRF (BioGRID) [PMID 32877691]; MTG2 (BioGRID) [PMID 32877691]; MTIF2 (BioGRID) [PMID 32877691]; MTRES1 (BioGRID) [PMID 32877691]; MTRF1 (BioGRID) [PMID 32877691]; MTRF1L (BioGRID) [PMID 32877691]; MTRFR (BioGRID) [PMID 32877691]; OIT3 (BioGRID) [PMID 33961781]; PDGFRA (BioGRID) [PMID 33961781]; PDHA1 (BioGRID) [PMID 34079125]; PIPSL (BioGRID) [PMID 33961781]; PSME1 (BioGRID) [PMID 33961781]; RAC1 (BioGRID) [PMID 31871319]; RAMP3 (BioGRID) [PMID 33961781]; RHOB (BioGRID) [PMID 31871319]; RHOF (BioGRID) [PMID 31871319]; RIGI (BioGRID) [PMID 32513696].
GTPBP6 interacts with RIPK4 (IntAct/BioGRID) [PMID 26972000]; RPL24 (IntAct/BioGRID) [PMID 30021884]; RUNX1 (IntAct) [PMID 35914814]; SDF4 (IntAct/BioGRID) [PMID 26186194, 28514442, 33961781]; SKAP1 (BioGRID) [PMID 26186194]; SSBP1 (BioGRID) [PMID 32877691]; TEFM (BioGRID) [PMID 32877691]; TFAM (BioGRID) [PMID 32877691]; THBS3 (BioGRID) [PMID 26186194, 33961781]; THTPA (BioGRID) [PMID 26186194, 33961781]; TOLLIP (BioGRID) [PMID 33545068]; TOP3B (BioGRID) [PMID 35748872]; TRIM25 (BioGRID) [PMID 29117863]; TRUB2 (BioGRID) [PMID 32877691]; TUFM (BioGRID) [PMID 32877691]; VWA5A (BioGRID) [PMID 33961781]; YARS2 (BioGRID) [PMID 33961781]; YBEY (BioGRID) [PMID 33961781]; ZRANB1 (BioGRID) [PMID 35944360].